Organism: Homo sapiens
Source: miEAA, NPInter mature

microRNAs (23):
hsa-miR-497-3p, hsa-miR-543, hsa-miR-3157-5p, hsa-miR-570-3p, hsa-miR-362-3p, hsa-miR-603, hsa-miR-488-3p, hsa-miR-466, hsa-miR-885-3p, hsa-miR-136-3p, hsa-miR-608, hsa-miR-212-3p, hsa-miR-532-3p, hsa-miR-551b-3p, hsa-miR-1246, hsa-miR-4297, hsa-miR-4261, hsa-miR-329-3p, hsa-miR-1276, hsa-miR-338-3p, hsa-miR-499a-3p, hsa-miR-15a-3p, hsa-miR-1251-5p

microRNA set: SYTL4
